Relations of Homo sapiens EVA1A in curated interaction databases, through Pathway Commons

EVA1A interacts with ATG16L1 (BioGRID) [PMID 27490928]; CA9 (BioGRID) [PMID 28692057]; GYPA (IntAct/BioGRID) [PMID 32296183]; MAP1LC3B (BioGRID) [PMID 27490928]; MS4A13 (IntAct/BioGRID) [PMID 32296183]; MTNR1B (IntAct/BioGRID) [PMID 26514267]; PTN (IntAct/BioGRID/HPRD) [PMID 16169070]; SAT1 (IntAct/BioGRID/HPRD) [PMID 16169070]; SGTB (IntAct/BioGRID) [PMID 32296183]; SUMO2 (IntAct) [PMID 16169070]; TSPAN4 (IntAct/BioGRID) [PMID 32296183].